MP_ABNORMAL_HEMATOPOIETIC_STEM_CELL_PHYSIOLOGY
Mus musculus, MSigDB 2026.2.Mm, Mammalian Phenotype Ontology

any functional anomaly of the multipotent, self-renewing stem cells found in the bone marrow and the fetal liver; HSCs give rise to all the types of both the myeloid and lymphoid cell lineages

Exact source: MP:0010763

Members (46):
Jam2, Msmp, Cdkn1a, Gpc3, Mcm3, Spi1, Mecom, Tifab, Fancc, Matn4, Rpl27a, Npm1, Lyl1, Tet2, Rps27l, Ten1, Kmt2a, Per2, Prkdc, Zfand2b, Rps12, Rapgef2, Fanci, Pclaf, Asxl1,
Ang, Fancd2, Tle4, Cdk19, Phf19, Dkc1, Gt(ROSA)26Sor, Bid, Msi2, Bloc1s2, Babam1, Cdk6, Arhgap21, Ociad1, Fubp1, Cdh5, Procr, Pak2, Id1, Fan1, Trp53
